# MP_ABNORMAL_POSTNATAL_GROWTH

Organism: Mus musculus
Source: MSigDB 2026.2.Mm, Mammalian Phenotype Ontology

anomaly in reaching a developmental stage or stages after birth

Members (902):
Lgi4, Dnaja1, Lhx3, Pde4d, Cwc27, Gng3, Fancb, Mafa, Rpl38, Kras, Cap2, Son, Galt, Ntrk2, Arv1, Cldn7, Hp1bp3, Crebbp, Lif, Naca, Ghr, Jund, Sharpin, Lpar1, Asap1,
Colq, Mpzl1, Ube3b, Serpini2, Eif2ak4, Ano1, Fmo5, Nfkb1, Gnas, Pex7, Gcg, Ptpn11, Myh11, Inhba, Eif4h, Slc6a3, Ikbkg, Zfp521, Bhmt, Gnb5, Adra2b, Elavl2, Oca2, Stambp, Atm,
Ptpn2, Patz1, Kdm5b, Apc2, Slc18a2, Tnnt3, Zic3, Eif2b5, Pcgf2, Zmpste24, Upk2, Pou1f1, Egr1, Casr, Pparg, Ube3a, Adk, Kif14, Csmd3, Wfs1, Dio3, Ap1m2, Slx4, Sclt1, Fryl,
Itpa, Foxl1, Tmem119, Kcnma1, Ctsk, Actn4, Slc39a14, Foxn3, Ankrd1, G6pc3, Cth, Pnpla7, Kpna6, Akt1, Fxr1, Mad2l1bp, Far1, Pdgfa, Wdr11, Lats1, Pdx1, Htr2c, Parl, Vdr, Fgf14,
Cnpy3, Cc2d2a, Il1r1, Fezf2, Maf1, Ndufs4, Hmx3, Pbx4, Tkt, Mir140, Adam23, Atp6v1b2, Rfx2, Cby1, Enpp1, Cacna2d2, Alkbh1, Ate1, Drd1, Agt, Nacc1, Mmp2, Fras1, Meg3, Fus,
Pah, Nr2f2, Ucp2, Ngf, Ezr, Inpp5d, Kcnj11, Trib2, Slurp2, Col11a2, Psmd4, Smarcb1, Odad3, Prlr, Asxl2, Mmut, Rec8, Asl, Bmal1, Lig4, Clmp, Socs1, Slc22a5, Chaserr, Stim1,
Zdhhc13, Fign, Pdgfb, Wwox, Col17a1, Gria2, Psmd11, Fes, Lrwd1, Ddr1, Gnasas1, Mcoln1, Sox10, Ltn1, Lrp4, Foxf2, Kl, Fkbp4, Hmces, Aifm1, Ifih1, Hap1, Drc1, Galnt3, Slc4a10,
Plpp7, Cdkn1c, Tnfsf11, Pdzd8, Alkal2, Sox13, Tle5, Ezh2, Klhl41, Gt(ROSA)26Sor, Atp8b1, Grin1, Sh3pxd2b, Egfr, Dnm2, Tmem68, Tk2, Hsd3b7, Anapc7, Mplkip, Snx5, Pex2, Thrb, Tle4, Socs7,
Rnd3, Rhbdf1, Lbr, Pcsk1, Plcb1, Haglr, Aqp1, Krt6a, Arhgef28, Acp2, Muc5b, Nr2e1, Tg, Zbtb20, Gk, Trf, Nppc, Pus1, Camsap2, Manf, Pappa2, Tomm7, Ccno, Creld2, Hydin,
Il1rn, Myo7a, Atp7a, Hs6st1, L1cam, Dst, Slc17a5, Epcam, Pck1, Zeb1, Gpam, Slc6a5, Rc3h1, Kit, Ap3d1, Crhbp, Pax8, Ehmt1, Lmf1, Syngap1, Ppp2r5e, Phox2b, Fbxw8, Kdm6a, Rogdi,
Hnf1a, Atf4, Angptl8, Tpst2, Med1, Ppp1r13b, Blm, Kbtbd2, Arhgap1, H2-Ab1, Ppard, Zfp148, Papss2, Xpnpep1, Foxj1, Slc30a7, Lcorl, Pitpna, Ank1, Ulk4, Npr2, Barhl2, Syne1, Rarb, Plg,
Chst14, Abcc9, Kif4, Gucy1b1, G6pc1, Plagl2, Slc1a2, Neurod2, Rfx3, Snai2, Ddc, Picalm, Atpaf1, G0s2, Atox1, Evc2, Fzd9, Rara, Slc35c1, Hgs, Ewsr1, Kif19a, Degs1, Bcl2, Phox2a,
Pts, Cask, Nemf, Stim2, Fig4, Phospho1, Stam, Pgap1, Trh, Pik3cb, Ntrk1, Brd4, Ranbp1, Helt, Ngfr, Elp1, Smarcad1, Dmtf1, Gulo, Rasgrf1, Clcnkb, Mecom, Adck2, E2f3, Trp53,
Tbx15, Card14, Lncpint, Atp7b, Slc39a13, Arx, Vipr1, Npepps, Cfap65, Plvap, Cd2ap, Cfl2, Elp6, Stk36, Ninj1, Kcnj1, Ahi1, Dbh, Rgs7, Igf1r, Dip2a, Hmga2, Slc43a2, Smoc1, Mnt,
Clcn1, Hoxa5, Xirp2, Snx10, Igf2bp1, Lgr4, Galc, Snrk, Star, Dio2, Hoxc9, Runx1, Tlx2, Rgs5, Mecp2, Fbxo41, Edn2, Dazap1, Hadhb, Apobec2, Nlrp3, Mthfr, Csf1r, Sgpl1, Eef1a2,
Itpkb, Sod2, Met, Zmynd10, Chd2, Snap91, Psme3, Slc2a4, Hsd17b4, 2310061I04Rik, Slc26a2, Snx27, Fgf9, Runx1t1, Tfap2b, Hacd2, Dnaaf2, Celf1, Gars1, Twsg1, Pnpla8, Ercc2, Brinp1, Klhl40, Mir505,
Prkar1a, Flnb, Scyl1, Prkdc, Ryr1, Mir127, Hey2, Mdc1, Nipbl, Lrrc8a, Mtm1, Crtap, Dbi, Gch1, Tax1bp1, Nedd4, Pcmt1, Arb2a, Poc1a, Apex2, Unc5c, Apoe, Tcf12, Cyp27b1, Scn4a,
Gja1, Abcb11, Tnfrsf11b, Arid5b, Id2, Sh2b1, Idua, Dmrta2, Chd7, Gorasp2, Nisch, Col7a1, Dhcr24, Cux1, Mybl1, Nek7, Tial1, Ebf2, Ccdc65, Pth1r, Rassf2, Ncf1, Creb3l1, Prepl, Foxa1,
Nkx1-1, Insr, Ddr2, Clcn7, Slc11a2, Dlk1, Erbb3, Ranbp9, Chga, Scyl2, Spry4, Slc37a4, Egr2, Barx2, Cacnb4, Adamtsl2, Scn1b, Mex3c, Foxp3, Dsg3, Hmgcs2, Tardbp, Sfn, Krt6b, Kmt2c,
Gpr50, Pthlh, Pkd1, Snrpn, Fbxl12, Synj1, Pex1, Pgap3, Eps15l1, Mark2, Zfp768, Pik3ca, Scd1, Pnliprp2, Atrn, Gmnc, Col1a1, Irs1, Prtg, Pole4, Clip2, Slc4a2, Clps, Aldh4a1, Slc25a46,
Cep290, Golga2, Sirt6, Fto, Cyp11a1, Zc3h12a, Ar, Slc4a4, Pcdh15, Tshb, Lrrc4b, Psap, Fgf23, Rapgef3, Ttc8, Mocos, Tmprss6, Lama2, Vamp8, Ghrhr, Aqp5, Axin2, Ercc6, Myo5a, Slc13a1,
Gga3, Stat3, Kat6b, Popdc2, Mpzl3, Rnf8, Aebp1, Scn1a, Acsl3, Bnip3l, Ggt1, Polr2a, Rarg, Nlgn3, Asah1, Otx1, Fbn2, Irs4, Fgfr2, Dlg5, Vamp2, Hsd17b2, Fermt1, Ghrh, Trib1,
Peg3, Tmtc3, Ap1g1, Stra6, H2ax, Id4, Hip1, Xrcc6, Pik3c2a, Dact3, Tubb4b, Cul4b, Shisa2, Satb1, Gnptab, Ntf3, Kitl, Hoxb8, Neurod4, Adgrg6, Grin3b, Arid1b, Tal2, Nkx2-3, 4930453N24Rik,
Opa3, B4galt1, Gabrg2, Helz2, Tgfbi, Tcf3, Myc, Rps6kb1, Irf2bp2, Hsf1, Clcn3, Tcf20, Dnajc5, Cisd2, Slc20a1, Anxa7, Itga9, Fos, Ercc1, Rsph9, Smtn, Foxn1, Ercc4, Sv2a, Aqp2,
Ubb, Ccnd1, Tns3, Rassf9, Tshr, Cav1, Rack1, Tfcp2l1, Dnah5, Large1, Nras, Foxb1, Ift80, Pax5, Col10a1, Tars3, Sox8, Slc25a12, Maml1, Slc5a1, Runx2, Sqstm1, Gpc3, Fancd2, H3f3a,
Trp53bp1, Ets1, Pkd2, Sox3, Vcp, Lmna, Nfkbia, Mefv, Grhl1, Rela, Nkd1, Npc1, Neb, Sgk3, P3h1, Tut4, Zic1, Gusb, Acox1, Nfat5, Lmod3, Syt2, Htra2, Slc17a7, Ywhaz,
Esr1, Bmi1, Cbs, Dmbx1, Col13a1, Alk, Neurog2, Cyp7a1, Ten1, Slc12a1, Jam3, Notch1, Kdm3b, Adgrg7, Rhbdf2, Ubr2, Pitx1, Keap1, Zfp462, Islr, Dnmt1, Rere, Magi2, Cpap, Cnga2,
Nkx2-2, Slc4a1, Pou3f2, Cep63, Nfix, Gabrb3, Sppl3, Ret, Rpl5, Bbs5, Bcs1l, Krt4, Rab6b, Nrarp, Hnrnpu, Mchr1, Tsn, Gga1, Sirt1, Hoxa2, Bckdhb, Itpr3, Prkaca, Slc7a7, Elp2,
Bckdk, Polr3gl, Xdh, Itprid2, Slc30a5, Hpse2, Klf3, Tmem263, Hmgb1, Lig1, Dnm3os, Bace1, Nlk, Slc30a10, Timm8a1, Sdccag8, Lamb2, Lgi1, Sult4a1, Kcnj10, Foxp2, Mad2l2, Ocln, Ncoa3, Phex,
Ptprs, Brca1, Klk4, Ltbp3, Gnai2, Itsn1, Myo9a, Tnni2, Gck, Dnmt3a, Pkhd1, Csgalnact1, Canx, Cd36, Ash1l, Rrm2b, Csf2, Vegfa, Dmd, Cdk10, Ldb3, Mbd5, Hba-x, Tmeff2, Cebpa,
Gdf6, Lep, Igf1, Recql4, Rbl1, Pfdn1, Agpat1, Fkbp8, Prkab1, Fech, Nsd2, Phf2, Spink1, Rhobtb3, Ryk, Gnpat, Mocs2, Ins2, Gfi1, Kcna2, Csf1, Gtf2ird1, Ak7, Nos2, Sprn,
Glis3, Dnajc11, mt-Rnr2, Rbp1, Naxd, Thra, Ppib, Fut8, Pax7, Arhgap17, Postn, Bub1b, Rpl29, Zfp36, Spr, Bag3, Zc4h2, Fam20c, Shank3, Tmco1, Cga, Sms, Aqp11, Aass, Rgs10,
Tcirg1, Slc12a5, Smarcal1, Mymx, Plag1, Eif3c, Dync1h1, Pura, Inppl1, Bcl6, Ift88, C1galt1c1, Suco, Mmp16, Inpp4a, Slc12a2, Lgmn, Iqsec2, Trpv4, Lrrc56, Reln, Kalrn, Rai1, Srsf7, Chrne,
Nrp1, Dscam, Intu, Ahr, Il10, Naa10, Mapt, Ugt8a, Kmt2e, Camk2b, Hoxa13, Pmp22, Acss1, Traf6, Onecut1, Nrp2, Jag1, Synb, Fance, Fanca, Nmur2, Cdo1, Atp8a2, Prkra, Sumf1,
Cant1, Eif2ak3, Ctsl, Slc30a4, Slc19a1, Lrp6, Igf2, Drd2, Sh3rf2, Kmt2a, Ethe1, Rpl27a, Slc51a, Cftr, Spi1, Ache, Kif26a, Apc, Usp14, Rif1, Rcan2, mt-Co1, Sp4, Nbn, Mtf2,
Car2, Invs, Adcyap1, Dchs1, Wasf1, Usp22, Shox2, Tph2, Mgp, Tmem67, Epg5, Hax1, Ip6k1, Slc10a7, Atxn1, Ercc5, Cldn17, Bdnf, Ednrb, Edaradd, Ptpn14, Mex3a, Diaph1, Gimap5, Socs2,
Ptp4a2, Fosl2

Exact source: MP:0001731
